ZNF814 (zinc finger protein 814)
Homo sapiens, ChEA3 tissue library, upper GI

Content: genes co-expressed with the factor in samples of this tissue

Co-expressed genes (300):
RP11-252O18.3, CRISP1, RP11-35D5.4, OTP, RPS17P14, AC000081.2, LRTM2, HNRNPCL1, ANKRD34C, NLRP14, ANKRD30BP1, RP11-407N8.4, FDPSP3, STXBP6, NXF3, NIFKP7, RP3-466I7.1, RP11-83M16.4, SLC5A4P1, CH17-258A22.4, RP11-298A10.1, C1QTNF4, POLK, RP11-709P2.1, FGF7,
WDR45, RP11-397E7.1, ZPBP, SHISAL2B, LCA5L, RORB, BHLHE22, BMPR1A, CR769776.3, CR848007.5, TRPM8, CYP3A51P, PNLIPRP1, AL596220.1, RPL17P19, EEF1AKMT1, KCNH3, NRBF2P4, RPL12P6, TRAV39, KCNB1, SEMA3A, RBM17P3, KRT8P30, TMC2,
RPS20P22, ZNF43, PIPOX, RP11-355K23B.1, SLC8A2, NAA11, GHR, TSPAN5, CEACAMP3, TPTE2P3, RP11-478C6.6, OR4K11P, OPN5, RP3-476K8.4, AC005776.1, HSPE1P27, GALNT9, RP11-959F10.5, HFM1, ATP8A2P1, CLVS1, CYP51A1P3, EFCAB5, HOOK3, CDKL1,
SLC35G6, AP1B1P1, CR2, ZCCHC7, XK, RP11-249L12.1, SLC38A5, WTIP, RPL12P23, GJD4, PHC1P1, ATP5MC2P1, ELMO1, HMGB1P4, RPS3AP49, SIGLEC15, ZNF44, ABCC11, RP11-562I5.1, RPS4XP18, SLC30A4, PCNX4, TRIQK, FNTA, IL3,
ARHGEF39, CSRNP3, SLITRK5, FAM181A, INO80C, SCAI, GPX7, ADGRF5P1, ZNF774, RP11-484L7.2, DSE, VKORC1, ELOVL3, SHC1P2, TPTE2P2, MLLT10, RP11-820K3.3, RPL34P1, HEATR6, ZNF90P3, ADCY10P1, SLC6A2, BCORP1, HAGH, RP11-96L14.7,
HELT, TAL1, OR7E59P, RP4-785G19.2, RP11-366M4.15, TSEN15P1, RP11-211A18.1, MOB1B, SMPDL3A, CDKL5, TMIGD1, ZNF813, GOLGA2P11, THOC1, TRIM73, HMGN5, LHFPL5, PLXDC1, MRPS27, ARL14EP, SLC16A10, ZSWIM9, PTS, CCSER1, RP11-436H11.1,
APOC1P1, TRIM9, DEFB124, MAP2K4P1, RPL12P16, BP-2168N6.3, FAM110B, AC006548.19, MYADML, TTR, TSPAN10, SLC38A8, RP11-128B16.5, TRAPPC2, C12orf42, ST8SIA1, MTRES1, NPM1P36, ZFAND4, MRPL42, UBE2V1P1, CCDC150, RP11-603J24.7, ADH6, ZSCAN23,
HINT1P1, AC006445.7, CLEC2D, RPS6KA5, FRG1GP, APBA3, MAML2, UCN3, CLUHP4, ALDH1L1, KBTBD11-OT1, CCR7, RPL5P10, ATG10, RPL21P66, COLEC11, RPS20P5, NDUFAF8, ASNSD1, KIF26B, RP11-170N16.1, RP11-7G12.1, JTBP1, SNCA, AC019129.1,
HSPA6, RPL23AP89, OR7E37P, RNLS, ZNF382, PUS10, PEX11G, CTA-242H14.1, CIR1P1, TIMM8AP1, GNB5, NFE2, ACSL1, MAP3K15, ENPP6, RP11-730A19.5, TBL1XR1, CATSPERG, DORIP1, CDH11, TCF23, ZSCAN4, SEPTIN14P19, MTND4P30, SAMD11,
ABHD18, RP5-1000K24.2, PCCB, PSMB3, NCKAP5, GPX1, RPL23AP8, BRI3BPP1, FBN2, ABCB5, KRABD4, ZNF490, PLD3, RP11-267J23.1, UNC13C, ZNF510, PDE3B, RPL36P2, HAUS8, SEC14L4, CTB-50L17.14, RPL32P3, RPL5P9, NEUROD2, VENTX,
ZNF470, ADAMTS4, ANAPC15, NAV3, ACTG1P21, ENY2, ZNF493, LCN15, NR2C1, RP4-799P18.5, HELB, PPP1R42, RPL32P31, ZEB2, RP11-231P20.6, HBD, NDUFB5P1, MTPAP, SEPTIN14, FBLN1, SDK2, MSI1, RP11-270M14.1, DEPP1, KLHL28,
GS1-124K5.2, AMN1, RP11-58A11.2, AC015688.3, ORC2, ABHD14A, CNTNAP1, PTPN5, ZNF969P, CEBPZ, LRGUK, COL14A1, BNIP3L, PIAS2, RPL12P25, HCAR1, ISL1, NOP56P1, VCAN, MLH1, SPACA3, AGBL4, DAPK2, MEST, IGFBPL1
